# HP_CONE_SHAPED_EPIPHYSIS

Organism: Homo sapiens
Source: MSigDB 2026.2.Hs, Human Phenotype Ontology

Cone-shaped epiphysis. Cone-shaped epiphyses (also known as coned epiphyses) are epiphyses that invaginate into cupped metaphyses. That is, the epiphysis has a cone-shaped distal extension resulting from increased growth of the central portion of the epiphysis relative to its periphery. [https://orcid.org/0000-0002-0736-9199]

Members (88):
- TTC21B (tetratricopeptide repeat domain 21B)
- TRIP11 (thyroid hormone receptor interactor 11)
- MIA3 (MIA SH3 domain ER export factor 3)
- CEP152 (centrosomal protein 152)
- COL2A1 (collagen type II alpha 1 chain)
- KNSTRN (kinetochore localized astrin (SPAG5) binding protein)
- GDF5 (growth differentiation factor 5)
- EIF2AK3 (eukaryotic translation initiation factor 2 alpha kinase 3)
- NPHP3 (nephrocystin 3)
- SDCCAG8 (SHH signaling and ciliogenesis regulator SDCCAG8)
- IFT80 (intraflagellar transport 80)
- COMP (cartilage oligomeric matrix protein)
- CEP295 (centrosomal protein 295)
- IQCB1 (IQ motif containing B1)
- FBN1 (fibrillin 1)
- CPAP (centrosome assembly and centriole elongation protein)
- TRPV4 (transient receptor potential cation channel subfamily V member 4)
- LTBP3 (latent transforming growth factor beta binding protein 3)
- CEP63 (centrosomal protein 63)
- PLK4 (polo like kinase 4)
- CENPE (centromere protein E)
- INVS (inversin)
- COG4 (component of oligomeric golgi complex 4)
- DYNC2H1 (dynein cytoplasmic 2 heavy chain 1)
- TRPS1 (transcriptional repressor GATA binding 1)
- DYNC2LI1 (dynein cytoplasmic 2 light intermediate chain 1)
- RUNX2 (RUNX family transcription factor 2)
- NPHP4 (nephrocystin 4)
- BGN (biglycan)
- ATRIP (ATR interacting protein)
- PIK3CD (phosphatidylinositol-4,5-bisphosphate 3-kinase catalytic subunit delta)
- OFD1 (OFD1 centriole and centriolar satellite protein)
- FGFR3 (fibroblast growth factor receptor 3)
- FGF9 (fibroblast growth factor 9)
- DYM (dymeclin)
- ADAMTSL2 (ADAMTS like 2)
- POC1A (POC1 centriolar protein A)
- KIAA0753 (KIAA0753)
- NPHP1 (nephrocystin 1)
- ZMIZ1 (zinc finger MIZ-type containing 1)
- EXT1 (exostosin glycosyltransferase 1)
- EVC (EvC ciliary complex subunit 1)
- CDC42BPB (CDC42 binding protein kinase beta)
- MIR140 (microRNA 140)
- MAP3K7 (mitogen-activated protein kinase kinase kinase 7)
- GPX4 (glutathione peroxidase 4)
- NOG (noggin)
- RBBP8 (RB binding protein 8, endonuclease)
- KIF15 (kinesin family member 15)
- RBSN (rabenosyn, RAB effector)
- DNA2 (DNA replication helicase/nuclease 2)
- NUP85 (nucleoporin 85)
- TRAIP (TRAF interacting protein)
- PCNT (pericentrin)
- ATR (ATR checkpoint kinase)
- PRKAR1A (protein kinase cAMP-dependent type I regulatory subunit alpha)
- EVC2 (EvC ciliary complex subunit 2)
- BMPR1B (bone morphogenetic protein receptor type 1B)
- IFT52 (intraflagellar transport 52)
- IFT140 (intraflagellar transport 140)
- FLNA (filamin A)
- DYNC2I1 (dynein 2 intermediate chain 1)
- IFT172 (intraflagellar transport 172)
- PDE3A (phosphodiesterase 3A)
- NEK1 (NIMA related kinase 1)
- DYNC2I2 (dynein 2 intermediate chain 2)
- GDF6 (growth differentiation factor 6)
- NSMCE2 (NSE2 SUMO ligase component of SMC5/6 complex)
- SHOX (SHOX homeobox)
- WDR19 (WD repeat domain 19)
- CEP120 (centrosomal protein 120)
- SMAD4 (SMAD family member 4)
- RAD21 (RAD21 cohesin complex component)
- RSPRY1 (ring finger and SPRY domain containing 1)
- NIN (ninein)
- NPR2 (natriuretic peptide receptor 2)
- PDE4D (phosphodiesterase 4D)
- MRPS28 (mitochondrial ribosomal protein S28)
- AIFM1 (apoptosis inducing factor mitochondria associated 1)
- CEP164 (centrosomal protein 164)
- IHH (Indian hedgehog signaling molecule)
- KIAA0586 (KIAA0586)
- SRCAP (Snf2 related CREBBP activator protein)
- PTBP1 (polypyrimidine tract binding protein 1)
- CEP290 (centrosomal protein 290)
- CSPP1 (centrosome and spindle pole associated protein 1)
- RMRP (RNA component of mitochondrial RNA processing endoribonuclease)
- IFT54 (intraflagellar transport 54)

Exact source: HP:0010579
